Disease: mitochondrial complex V (ATP synthase) deficiency nuclear type 1
Species: Homo sapiens
Database: Rat Genome Database disease ontology annotations
Description: A mitochondrial complex V (ATP synthase) deficiency that has material basis in mutation in the ATPAF2 gene on chromosome 17p11.
Identifier: DOID:0050768
Synonyms: ATPAF2-related condition; MC5DN1; mitochondrial complex V (ATP synthase) deficiency, ATPAF2 type
Parent terms: is a mitochondrial complex V (ATP synthase) deficiency
Evidence codes: IAGP association of genotype and phenotype

Genes annotated directly (1):
- ATPAF2 (ATP synthase mitochondrial F1 complex assembly factor 2): IAGP from ClinVar; IAGP from OMIM; IAGP from ClinVar PMID:16199547; 2 more
